Organism: Homo sapiens
Source: ChEA3 tissue library, circulatory
Content: genes co-expressed with the factor in samples of this tissue

Co-expressed genes (300):
ELMO1, CEP68, MYO5C, CAVIN2, TMCC3, ENTPD1, RALGAPA2, TACC1, ARHGAP28, SHE, RNF144A, MTUS1, ZNF521, EPB41, TFPI, CASP10, SPNS2, AFF1, MANSC1, PIK3C2B, NHSL2, GARRE1, ABLIM1, FAM78A, HIP1,
CLEC14A, EPB41L4A, PPP2R5A, AR, YTHDC2, BTG2, TCF4, PRICKLE1, RNF38, CCNJ, ST6GAL1, STARD8, GIMAP8, GIMAP1, ERG, ZNF608, SHROOM4, DAPK1, CYYR1, TP53INP1, NPR1, VWF, PPM1D, ELK4, CHST15,
CFI, AQP1, FGD5, ARHGAP31, GASK1B, FRMD4B, ZNF711, VWFP1, FLT4, TSPAN18, ELK3, NOD1, TCN2, JCAD, PDE4B, RUNX1T1, SPTLC2, CHD7, CALCRL, SNCAIP, KLHL3, MRTFB, BMP4, TSHZ1, MMP28,
WSB1, TNFRSF1B, HERC2P9, ACKR3, PRKCH, PRCP, PRXL2A, DOCK9, MBTD1, ARHGEF7, BMPR2, WWC3, LIMS1, NXN, KLRG1, CCDC88C, FCHO2, PPP1R3B, CYRIA, FNBP1L, TAL1, GIMAP2, EXOC6, THSD7A, DACH1,
LRRC4, HHEX, KIAA1671, USP6NL, SYNRG, LPAR6, PTPRE, ARPIN, ST6GALNAC3, ALDH1A1, YPEL2, MAP2K6, AFDN, YPEL1, PALMD, F11R, ALDH1A2, MMRN1, LCORL, LDB2, ACE, GIPC2, NFIB, LBR, INPP5D,
SLC30A3, MAP3K1, BCL2L11, TNFRSF11A, SHROOM2, TRIM24, CARD8, TJP1, HAPLN3, MYRIP, RBMS2, PECAM1, MAST4, MAPK8, PIK3R3, BMX, SSH2, ARRB1, SKAP2, FAM124B, GCNT2, TPD52, KCNN3, VGLL4, PLEKHG1,
KCTD12, MMRN2, ADCY4, PELI1, MED12, BEND7, ARPP19, ZBED3, HLA-E, DIP2A, RPS6KA3, CTBP2, TMEM88, DENND3, ENTREP1, SPOP, DRC11, EMCN, TIA1, MGAT4A, USHBP1, RP11-386I14.2, SNCA, RAPGEF5, IL3RA,
MECOM, LRIG3, USP31, PHACTR4, TIE1, STOM, GFOD2, TMOD3, SH3BGRL2, PPP1R13B, SP1, S1PR1, FCHSD2, SMAD1, BTBD7, RTL10, CTTNBP2NL, ARL4A, AFAP1L2, HERC2P2, SEMA6C, BEX4, ZMYND8, WWTR1, KLHL23,
POGZ, FLI1, NFATC2, RAB15, TIPE1, NCBP3, GIMAP6, NFATC3, ACSM3, GAB3, LRRC70, PUM2, LRRC8C, HOXA9, NYNRIN, CRYBG1, SNRK, LRRC37A4P, EFNB2, ATOSA, RGS12, TAMALIN, C1orf226, USP51, THSD1,
RNASE1, GPR146, TMEM150C, GUCY1A1, MYO15B, CGNL1, SH3D19, TNFSF10, FAT4, FLVCR2, RNF144B, GDF3, BTBD3, ASH2L, ZNF678, SOX7, PLVAP, GDPD5, MARK1, NID1, LDLRAD3, KLHL13, PEX26, KDM3B, ZNF496,
ARHGAP17, ADGRG6, KLHL4, STAU2, LRRC37A16P, MTMR10, MTF2, FLRT2, ICE2, MAP3K3, ITSN2, NRN1, FAM43A, MAN1C1, DGLUCY, GTF2I, DCHS1, ANKS1A, SLCO2A1, CLEC1A, TMEM123, KLF3, LRRC8B, PTPRB, GUCY1B1,
GPBP1L1, ART4, DOCK4, FOXC1, CD93, RP11-506K19.1, STX3, LMO2, RFX3, LEPR, VASH1, SYTL4, RHOB, CTPS2, CPPED1, DDX17, PROCR, HOXA10, NCOR1, PCMTD1, MDFI, RGS7BP, DLL1, NFAT5, BMP6

Transcription factor: FOXO1 (forkhead box O1)
